# hydro-lyase activity (GO:0016836)

Organism: Drosophila melanogaster
Source: FlyEnrichr library GO Molecular Function 2018
Set type: genes annotated to a Gene Ontology molecular function

Genes (23):
Acat2, CAH1, CAH2, CAHbeta, CG11134, CG4592, CG4594, CG4598, CG8778, DJ-1alpha, dj-1beta, Fum1, Gmd, HIPP1, Irp-1A, Irp-1B, mAcon1, mAcon2, Mfe2, Mtpalpha, Mtpbeta, Pbgs, Uros1
